cortical endoplasmic reticulum detached from plasma membrane
Schizosaccharomyces pombe, PomBase single-locus phenotype annotations

A physical cellular phenotype observed in the vegetative growth phase of the life cycle in which the cortical endoplasmic reticulum (ER) is dissociated from the plasma membrane. Normally, cortical ER tubules are closely juxtaposed to the plasma membrane.

Identifier: FYPO:0007572
Synonyms: cortical endoplasmic reticulum detached from plasma membrane during vegetative growth; cortical endoplasmic reticulum dissociated from plasma membrane; cortical ER detached from plasma membrane
Parent terms: is a abnormal endoplasmic reticulum morphology

Genes whose perturbation gives this phenotype (1):
- rtn1 (reticulon Rtn1): rtn1delta (deletion, cell growth assay) PMID:19571115
